# TAL1 megakaryocyte mm9

Organism: Mus musculus
Source: Enrichr library ENCODE TF ChIP-seq 2015
Set type: target genes near binding peaks of a transcription factor in ChIP experiments
Resource: http://genome.ucsc.edu/ENCODE/downloads.html

Genes (869):
Ube2o Fam72a Eif3i Senp8 Plscr2 Vcam1 Septin1 Ppp1r16b Fbxw22 F13a1 2310011J03Rik Mon2 Dennd2c P3h2 Zfp54 Slc33a1 Lysmd1 Gna13 Recql4 Gp9 Cog7 Rab11a Trpc6 Cilp Dok3
6030468B19Rik Fars2 4930502E09Rik Eif3g Chn1 Washc2 Gm11696 Oas1b Atp13a2 Ltb4r1 Speer4d Pgam1 Depdc1b Kat2b Fli1 Nes Pear1 Cenpo Ubald1 Tspan32 Ubxn2a Laptm5 Txndc11 Gvin2 Cct6a
Lcn12 Mir876 E230029C05Rik Gstt3 Hhex Zc3h10 5830432E09Rik Rab36 Nav1 1600014C10Rik Havcr2 5830428M24Rik Rtkn2 Lgals7 Sh2b3 Hectd1 Ubn2 Ppm1g Cypt3 Psmb9 Gm16833 Adgrg1 Zfp936 Phkg1 Pttg1ip
Agpat5 Tpx2 Nicn1 Gm5535 Zfp385a Prpf18 Acap1 Nol7 Otud6b Gmfg Plin1 Smim13 Snca Krtap10-31 Chchd6 AI467606 Ogfrl1 Arl9 Vps36 Etohd2 Zfp607a Creg1 Csk Smim22 5033406O09Rik
Il1rap Srsf4 Srxn1 Iscu Sec31a Clstn3 Ess2 Cox7a1 Clec4e Inf2 4632427E13Rik Slc44a1 Dnaaf1 Cndp1 Cog4 Epha6 Wwp2 4930429B21Rik Gpr161 Fen1 Vps37b Rabepk Cgrrf1 Piwil4 Glrx2
F630111L10Rik Tnfrsf26 Or2y1 Nol8 Nfil3 Itgb2 Gp1ba Nab1 Slc36a1os 1110002L01Rik Rbp2 F10 Gm6634 Apoc1 Parp16 Zfp668 Laptm4a Lars1 Clk2 Rars1 Smc2os Slc9a3 Unc50 Arrdc5 Gm14403
Rpl38 Cmas Snora44 Tgif1 Hbp1 Tmem45a BC064078 Abcf3 Hmbs Dock8 Polrmt Amhr2 Gm4489 Slc1a1 Il1bos 1700001K23Rik Kcnj10 Fmo1 Rbm43 Trpv3 Spns2 Isca1 Malat1 Rad18 Tex14
Lrrc46 Stmp1 Pfkfb2 Polr2k 1700008J07Rik Hdgfl1 Acot8 Exosc8 Ap1m2 Rgs18 Tbc1d24 Mepce Ap1s2 Nt5dc3 Gm19705 Ccdc163 1700029H14Rik Zfp1 Amy2b Plscr3 Muc13 Gp6 4833417C18Rik Cndp2 Tlcd5
Mfsd2b Igsf10 Asxl2 Pla2g10 Myo1c Cldn20 Grap2 Sart3 Dnajb2 Mir1896 Atad2 Lkaaear1 Slc26a10 Pla2g10os Abhd2 Asrgl1 Wincr1 Nlrp6 Ubxn1 Mcph1 Nrgn Zfp983 Pknox1 Pan3 9230112J17Rik
Pramel51 Zfp11 Prss44 Gbx2 Capza2 Ulk4 Rbx1 Wfs1 Adra1b B4galt7 Snurf Eaf1 2810032G03Rik Tmem267 Phtf2 Cd226 Mlec Coa5 Cdk5rap3 Cdk14 Polg2 Edil3 Tbc1d13 Gen1 Akr1d1
Serpina3i Kdm4b Nlrx1 Lrrc3c Lin28a Itpka Gm10640 Mob2 Rab27a Spock2 Rab30 B9d2 Jam2 Nprl3 Stfa3 Chst5 Drc4 Col10a1 Lrrc43 Rpp25 Rad51c Nob1 Dusp3 Puf60 Armc9
Edn3 I830077J02Rik Afp Atp8b2 Tacc1 Glrx5 Pofut4 Spn-ps Fermt3 Gm11346 Asl Klhl6 Ctbp1 Slc43a3 Gm4262 Epb41 Spic Capns1 Krt2 Stard4 Msmb Ccdc112 Thbs3 App Mup20
Snora61 Dhx38 Fus Slc41a2 Tbx3os2 Terf2 Ptgir Tpm4 Fam227b Mindy2 Itgal Lrch3 Lrrc58 Itpr2 Robo3 Nfe2l2 Smc2 Ilf3 C030034L19Rik Zfp882 a Ints1 Mir3572 Smap1 Scpep1os
Daam1 Alg5 Tmem86b Trib1 Bcl2l10 Tbrg4 Nipbl Mir100hg Treml2 Acod1 Dcaf12 Cacna1a Tex44 H3c6 Ackr1 Zscan4e Atg4d Lyrm7os Dynll1 Il2rg Pecam1 Ergic1 Cryba4 Lyrm4 Hspa13
Bsg Pheta2 Nckap1 Cdh5 Cxxc5 Pid1 Cdc123 Lgals3bp Mir101c Tbc1d15 Sox8 Serinc3 Eif2ak1 Tbl1xr1 Epor 4930591A17Rik E330033B04Rik Uhmk1 Syngr4 Smim3 Vmp1 Ccdc191 Relch Nlrc3 Cacna1c
Mrpl3 Mir223hg Tmem184b Mfsd6 Luc7l2 Saa1 Syt17 Lrtm1 Snhg12 Commd9 Lst1 Gimap1 Zswim3 Eva1b P2rx1 Mgarp Orc5 Atp13a1 Txnl4b Or10p21 Oas1c Hic2 Gm6525 Fadd Tax1bp1
Pus1 Rrp8 Arrb1 Cnppd1 Retreg2 Ppa1 Tmem123 Dpysl5 Il11 Tspan12 Cylc2 Klf9 Slc25a43 Gm16063 Rbfox2 Cyp7b1 Ppp1r15a Or52s19 Rbpms2 Hemgn Lbr Ldha Psph Psma3 Rnf113a2
Usp2 Gvin1 Glo1 Sh3bgr Scnm1 Nudt12 Ica1l Zc3h3 Ltc4s Ecm1 Stk11 Pithd1 Uba7 Slc16a13 Nkiras1 Zc3hc1 Gypa Cd244a Gas2l1 Flt3l Psap Vamp8 Zfp300 Top6bl Pigc
Pierce1 Platr22 Klf10 Cbr3 E130304I02Rik Gna15 Spta1 Ptp4a1 Qtrt2 Ubash3a Tcp11l1 Mir146b Kcnk6 Gda Cxxc1 Ocrl Btnl2 1700001J03Rik Tipin Eif3l Erich4 Tmem258 Snrpd2 Gsta13 Tmem132b
3110070M22Rik Syne1 Srgap2 Efcab15 Micall2 Rims1 Tle5 Mrpl10 Ina Mthfsl Slc5a3 Tonsl C920006O11Rik Slc18a2 Trim58 Crlf3 Hcst Zfp788 Birc6 Clec4n Nr1i2 Sike1 Ptrh2 Hexim2 Lrrc51
Acp3 Mir3960 Mc1r Mrps21 Ddx56 Gpr146 Dnm2 Itga2b Sumo1 Sec14l1 Nav3 Dync1li2 Unc13d Nrg1 Runx3 Bpifb5 Mybphl Bid Pfdn5 E130112N10Rik Pgbd1 Sf3b3 Sap130 Samd14 Acat1 Pdia3
Lrrc32 Or10v5 Ca12 Cd276 Ccdc90b Lyl1 Trim8 Poli Ptrhd1 Tomm22 Pf4 Mir3069 Tnfrsf21 Fam110c Lgi1 EU599041 Zfp59 Nadk2 Tsc22d4 Cdo1 Msh6 Casp12 Aen Mesd Miga2
Vwf Tfap2a Adamts15 Ralgps1 I730030J21Rik Rpl22 Nomo1 Hoxd8 Gm16982 Nudt5 Mmp27 Pcdhb16 Mdc1 Tmem181b-ps Aif1 Cst12 Tap1 Lysmd3 Fis1 Akt1 E230016M11Rik Ctla2a Mrps6 Mgat4b Zfp438
Rpp25l Tnip1 Myct1 Nt5m Shroom3 4930448F12Rik Art4 Anxa9 Ripor1 Stx4a F2rl2 6030440G07Rik Trim12c Cfap91 Cnot6 Akap8 Rint1 Cdc6 1700001K19Rik Timd4 Ctla2b Catsper2 Nfkbie Zfp507 Traf5
F2rl3 Krtap10-34 Or7e165 Klhl35 Cd24a Tmem143 Gm15441 Bvht Cxcl12 Stx11 Fbxw2 Or52d1 Matk Dnajc5g Dynlt2b Mpp2 Atad3a Ankrd61 Mettl22 Scamp2 Zfp263 Fra10ac1 Gm1968 AA465934 Gm11437
Serpinb10 Cbfa2t3 Snora16a 6030458C11Rik Krtap10-20 4930547E08Rik Gpr35 Myh9 Slc17a4 Plac8l1 Zbtb12 Maea Rnf44 Ncf1 Ssx2ip C920021L13Rik Neurl3 Rab21 Pla2g1b Lyzl6 Gm13363 Gm4251 Asb13 Cd320 Marchf6
Blk Gsk3a Wbscr25 Pign Egr3 Drosha Nudt19 Siglecg Lrrc14 Gal3st2c Arl13a Gpr15lg Dennd2d Cox14 Sdr39u1 Gm6878 Ache Klhl29 Ostm1 Zfp12 Stab1 Agfg2 Kif23 Tubb3 Unc45b
Smim5 Krtap5-1 Hacd4 Ninj1 Mtmr12 Lsmem1 Inpp5b Sppl2a Rabgef1 Csgalnact2 Plekha4 Zbtb7a Podxl Utrn Prss42 Gpr85 Scn9a Dhx58 Hinfp Krt12 1700020M21Rik Tmem18 Zfp960 Ccrl2 Zc3h4
Mmachc Nt5c2 Krtap10-10 Cmip Nsd3 Gdi2 Nqo2 Pigv Snhg10 Gulo Rabl2 Smc6 Kat8 Oxct2a Tnk2os Cenpp Slc1a4 C2cd4a Asic1 Anxa7 Tmprss9 Kif13a Prpf38b Nxpe5 1700034J05Rik
Trhr H2-DMa Mymk Tnfaip8 Paqr7 Nanos1 Prss51 Ccdc63 Vstm5 Tmem234 Pnldc1 Qpctl Med15 Phc2 Or7e177 Guca2a Rmc1 Samhd1 Tmx1 Add1 Zfp202 Seh1l Thada C230035I16Rik Ggct
Gzmm Or8b1b Spats2l Tnfrsf8 Card19 Dmac2 Zmat3 Il23a Gse1 Ciao2a Bmal1 0610039K10Rik Smim11 Utp14a Zbtb34 Cad Gm4841 Gabbr1 Sec14l2 H4c14 Arhgap18 Tbc1d10b Slu7 Mir212 Tmem270
Ccl21b Serpinb12 Gm128 Cc2d2a Cacybp Pkd1l2 Ifngr2 Or10h1 Shank3 Med18 Supt4b Tlk1 Slc24a5 Sp3 Slc11a1 Adam1b Snhg14 Gbf1 A930009A15Rik Lmtk3 Uhrf1 Slfn14 Btbd10 Otud7a Plekho2
Thoc3 Atp2a3 Ywhag Tnip2 Ago1 Gm15880 Il20 Kcnab3 Sh3bgrl2 Myo9a Blm Rora Mir132 Mettl6 Taar7a Sde2 Mapk14 Spmip3 Gm14325 Usp15 Tmem190 Wdr26 1110028F18Rik Icam2 Scarna13
Faim2 Atad3aos F2r 4931429P17Rik Pi16 Jam3 Lao1 Rac2 Dhrs11 Wmp Ear1 Rnase2b Fbxo10 Arrb2 Snord99 Ggt5 Tapbpl Snora31 Rbm39 E230016K23Rik AI450353 Ppif Rpl15 Mvb12a D17H6S53E
Ccnd3 Pisd Slc22a19 Ffar1 Nfx1 Cd6 Tmod3 Acyp1 Veph1 Vmn2r-ps54 Hsdl1 Dohh Rpl41 Ccdc60 Gm5114 Impdh2 Gp5 Gm14405
